Organism: Homo sapiens
Source: Harmonizome dataset Pathway Commons Protein-Protein Interactions
Set type: interacting protein
Association: protein-protein associations from low-throughput or high-throughput protein-protein interaction data
Measurement: association by data aggregation

Genes (13):
- AGRP (agouti related neuropeptide)
- GRK2 (G protein-coupled receptor kinase 2)
- ASIP (agouti signaling protein)
- PRKACA (protein kinase cAMP-activated catalytic subunit alpha)
- NPY (neuropeptide Y)
- MRAP (melanocortin 2 receptor accessory protein)
- NPM1 (nucleophosmin 1)
- MGRN1 (mahogunin ring finger 1)
- ATRNL1 (attractin like 1)
- IL1RAP (interleukin 1 receptor accessory protein)
- POMC (proopiomelanocortin)
- MC1R (melanocortin 1 receptor)
- MRAP2 (melanocortin 2 receptor accessory protein 2)

Gene list: MC4R
melanocortin 4 receptor. The protein encoded by this gene is a membrane-bound receptor and member of the melanocortin receptor family. The encoded protein interacts with adrenocorticotropic and MSH hormones and is mediated by G proteins. This is an intronless gene. Defects in this gene are a cause of autosomal dominant obesity. [provided by RefSeq, Jan 2010] (NCBI Entrez Gene Database, 4160)
Link: http://www.ncbi.nlm.nih.gov/gene/4160
